Organism: Homo sapiens
Source: Alliance of Genome Resources disease annotations
Evidence codes: IEP expression pattern

Associated genes (2):
- MMP9 (matrix metallopeptidase 9): marker, IEP PMID:10509643
- TRPV3 (transient receptor potential cation channel subfamily V member 3): marker, IEP PMID:22189789

Disease: rosacea
A cutaneous disorder primarily of convexities of the central part of the FACE, such as FOREHEAD; CHEEK; NOSE; and CHIN. It is characterized by FLUSHING; ERYTHEMA; EDEMA; RHINOPHYMA; papules; and ocular symptoms. It may occur at any age but typically after age 30. There are various subtypes of rosacea: erythematotelangiectatic, papulopustular, phymatous, and ocular (National Rosacea Society's Expert Committee on the Classification and Staging of Rosacea, J Am Acad Dermatol 2002; 46:584-7).
Identifier: DOID:8881
Synonyms: acne erythematosa; Acne Rosacea; acne roscea; Erythematotelangiectatic Rosacea; Granulomatous Rosacea; Ocular Rosacea
Parent terms: is a skin disease
